lysophosphatidic acid acyltransferase activity (GO:0042171)
Caenorhabditis elegans, WormEnrichr library Coexpression Predicted GO Molecular Function 2018

Set type: genes predicted for the term from their co-expression with genes already linked to it

Genes (98):
- aak-1 (5'-AMP-activated protein kinase catalytic subunit alpha-1)
- abhd-3.1 (AB hydrolase-1 domain-containing protein)
- acl-2 (1-acylglycerol-3-phosphate O-acyltransferase;Putative 1-acyl-sn-glycerol-3-phosphate acyltransferase acl-2)
- acl-3 (Tafazzin family protein)
- acl-6 (Phospholipid/glycerol acyltransferase domain-containing protein;putative glycerol-3-phosphate acyltransferase, mitochondrial)
- algn-9 (Alpha-1,2-mannosyltransferase algn-9)
- app-1 (Xaa-Pro aminopeptidase app-1)
- asm-2 (Sphingomyelin phosphodiesterase 2)
- asp-4 (Aspartic protease 4)
- atx-3 (Ataxin-3 homolog)
- best-15 (Bestrophin homolog 15)
- best-20 (Bestrophin homolog)
- bre-3 (Beta-1,4-mannosyltransferase bre-3)
- C30F12.2 (ATPase N2B)
- C47B2.2 (Phosphoribosyltransferase domain-containing protein)
- C50F4.10 (non-specific serine/threonine protein kinase)
- cat-4 (GTP cyclohydrolase 1)
- ceeh-2 (Epoxide hydrolase 2)
- cpr-6 (Cathepsin B-like cysteine proteinase 6)
- cri-2 (Putative metalloproteinase inhibitor tag-225)
- ctns-1 (Cystinosin homolog)
- cyp-33C7 (CYtochrome P450 family)
- cyp-34A8 (CYtochrome P450 family)
- cyp-34A9 (CYtochrome P450 family)
- D2030.2 (ATP-dependent Clp protease ATP-binding subunit clpX-like, mitochondrial)
- daf-31 (N-alpha-acetyltransferase daf-31)
- daf-41 (Co-chaperone protein daf-41)
- dhhc-6 (Palmitoyltransferase)
- erfa-3 (GTP-eEF1A C-terminal domain-containing protein;Tr-type G domain-containing protein)
- exos-3 (Exosome complex component RRP40)
- F25B4.7 (ADP/ATP translocase)
- F25B5.3 (5'-nucleotidase;Putative cytosolic 5'-nucleotidase 3;Transposase)
- F35C8.5 (Cholesterol 25-hydroxylase-like protein)
- fat-2 (Delta(12) fatty acid desaturase fat-2;Fatty acid desaturase)
- fat-4 (Delta(5) fatty acid desaturase fat-4)
- fat-5 (Delta(9)-fatty-acid desaturase fat-5)
- fat-6 (Delta(9)-fatty-acid desaturase fat-6)
- fce-1 (CAAX prenyl protease 1 homolog)
- fdps-1 (Farnesyl pyrophosphate synthase)
- ftn-1 (Ferritin)
- gmps-1 (putative GMP synthase)
- gtf-2H3 (General transcription factor IIH subunit 3)
- him-3 (HORMA domain-containing protein)
- hint-3 (Adenosine 5'-monophosphoramidase HINT3)
- hmgr-1 (3-hydroxy-3-methylglutaryl coenzyme A reductase)
- hpo-19 (NADH-cytochrome b5 reductase)
- hut-1 (UAA transporter)
- ima-1 (Importin subunit alpha-1)
- imp-3 (IntraMembrane Protease (IMPAS) family)
- inx-8 (Innexin-8)
- inx-9 (Innexin)
- lgmn-1 (legumain)
- lipl-5 (Lipase lipl-5)
- mboa-2 (O-acyltransferase;diacylglycerol O-acyltransferase)
- nex-3 (Annexin)
- nish-1 (PX domain-containing protein)
- nlp-40 (Peptide P4)
- nmat-2 (Nicotinamide/nicotinic acid mononucleotide adenylyltransferase 2)
- nmrk-1 (Molybdopterin synthase catalytic subunit)
- nstp-2 (UDP-xylose and UDP-N-acetylglucosamine transporter)
- obr-4 (Oxysterol-binding protein)
- pas-1 (Proteasome subunit alpha type-6)
- pas-3 (Proteasome subunit alpha type-4)
- pbs-4 (Proteasome subunit beta type-2)
- pfn-1 (Profilin-1)
- plp-1 (Transcriptional activator plp-1)
- psd-1 (Phosphatidylserine decarboxylase beta chain)
- pyk-1 (Pyruvate kinase)
- pyp-1 (Inorganic pyrophosphatase 1)
- rab-39 (Ras-related protein rab-39)
- rab-6.1 (Ras-related protein rab-6.1)
- rnf-5 (E3 ubiquitin ligase rnf-5;RING finger protein 5;RING-type E3 ubiquitin transferase)
- rpt-1 (26S proteasome regulatory subunit 7)
- sel-11 (E3 ubiquitin-protein ligase hrd-1)
- smf-3 (NRAMP-like transporter smf-3)
- sod-2 (Superoxide dismutase)
- sod-4 (Extracellular superoxide dismutase;Superoxide dismutase)
- spp-1 (Saposin B-type domain-containing protein)
- spp-5 (Saposin B-type domain-containing protein)
- sqv-1 (UDP-glucuronate decarboxylase)
- sqv-7 (UDP-sugar transporter sqv-7)
- swt-1 (Sugar transporter SWEET1)
- swt-6 (Sugar transporter SWEET)
- tbh-1 (Tyramine beta-hydroxylase)
- twk-1 (Potassium channel domain-containing protein)
- twk-5 (Potassium channel domain-containing protein)
- ugt-41 (glucuronosyltransferase)
- ugt-43 (glucuronosyltransferase)
- upp-1 (Uridine and thymidine phosphorylase)
- vha-7 (V-type proton ATPase 116 kDa subunit a 4)
- vpr-1 (Major sperm protein)
- xpa-1 (XPA C-terminal domain-containing protein)
- Y32F6A.5 (Retinoid-inducible serine carboxypeptidase)
- Y40H7A.10 (Cathepsin L-like proteinase)
- Y4C6B.2 (Amino acid transporter transmembrane domain-containing protein)
- zipt-7.1 (Zinc transporter zipt-7.1)
- ZK1290.5 (putative oxidoreductase ZK1290.5)
- zyg-11 (Early embryogenesis protein zyg-11)
